Organism: Rattus norvegicus
Source: Alliance of Genome Resources disease annotations
Evidence codes: IEA electronic annotation

Associated genes (6):
- Atp12a (ATPase H+/K+ transporting non-gastric alpha2 subunit): implicated via orthology, IEA based on Atpα (Dme)
- Atp1a1 (ATPase Na+/K+ transporting subunit alpha 1): implicated via orthology, IEA based on ATP1A1 (Hsa), Atpα (Dme)
- Atp1a2 (ATPase Na+/K+ transporting subunit alpha 2): implicated via orthology, IEA based on Atpα (Dme)
- Atp1a3 (ATPase Na+/K+ transporting subunit alpha 3): implicated via orthology, IEA based on Atpα (Dme)
- Atp1a4 (ATPase Na+/K+ transporting subunit alpha 4): implicated via orthology, IEA based on Atpα (Dme)
- Atp4a (ATPase H+/K+ transporting subunit alpha): implicated via orthology, IEA based on Atpα (Dme)

Disease: Charcot-Marie-Tooth disease type 2DD
A Charcot-Marie-Tooth disease type 2 characterized by neuropathy mainly affecting the lower limbs that has material basis in heterozygous mutation in the ATP1A1 gene on chromosome 1p13.1.
Identifier: DOID:0111558
Synonyms: ATP1A1-related autosomal dominant Charcot-Marie-Tooth disease type 2; ATP1A1-related CMT2; Charcot-Marie-Tooth disease, axonal, type 2DD; Charcot-Marie-Tooth neuropathy, type 2DD; CMT2DD
Parent terms: is a Charcot-Marie-Tooth disease type 2; is a autosomal dominant disease
